Organism: Homo sapiens
Source: TransmiR v3, ChIP-seq

Level 1: binding at a predicted promoter (1):
- hsa-mir-12136

Level 2: binding at a promoter supported by high-throughput data (1):
hsa-mir-4485

Transcription factor: ID1 (inhibitor of DNA binding 1)
